OVSAHO
Homo sapiens, Harmonizome dataset CCLE Cell Line Gene CNV Profiles

Human ovarian carcinoma cell line from serous papillary adenocarcinoma. (BRENDA Tissue and Enzyme Source Ontology, BTO_0003502)

Set type: cell line
Association: gene-cell line associations by copy number variation of gene across cell lines
Measurement: copy number variation by microarray

High copy number (1179):
C12orf56, LIN9, PLA2G7, ANKRD66, SLC25A27, TDRD6, MEP1A, ADGRF5, SCP2, RCAN2, EYA3, RBM44, POU4F1, OBI1, CYP39A1, CERS1, GDF1, COPE, UPF1, HOMER3, DDX49, SUGP2, UMPS, C10orf120, SNX4,
OSBPL11, C10orf88, FAM24B, LOC399815, FAM24A, CUZD1, FAM24B-CUZD1, DMBT1L1, MIR4482, GSTO1, MIR609, GSTO2, IKZF5, PSTK, ITPRIP, PRDM2, ZNF692, ZNF672, MIR3124, PGBD2, SH3BP5L, LYPD8, SFTPA2, KCNN2, CRTC1,
CRLF1, FKBP8, REX1BD, TMEM59L, COMP, KLHL26, RGPD4, HNRNPCL2, ZNF341, TMEM229A, SPAM1, REXO1L1P, ERICH3, MSH4, SNORD45A, SNORD45C, LHX8, RABGGTB, SNORD45B, ACADM, KXD1, UBA52, KALRN, MIR3941, PLEKHA1,
ARMS2, MIR3938, MUC13, HTRA1, MIR5092, HEG1, ZNF148, SLC12A8, MBL1P, SFTPD, LOC100288974, LOC642361, CFAP43, PDPN, ACADSB, EIF2S2, RALY, MIR4755, CHMP4B, CCDC112, PGGT1B, KCNMA1, PRAMEF10, PRAMEF4, ROMO1,
ELL, RBM39, PXMP4, LRMDA, ZNF682, ZNF90, PBX4, LPAR2, GMIP, ATP13A1, NDUFA13, YJEFN3, CILP2, TSSK6, CFAP58, SLC44A5, ERC2, ARMC6, SLC25A42, ZNF737, SFTPA1, BTBD16, BORCS8-MEF2B, MEF2B, BORCS8,
TMEM161A, LINC00856, RPS24, ZCCHC24, PPIF, ITGB5, MPV17L2, RAB3A, IFI30, PIK3R2, ZMIZ1-AS1, ZMIZ1, IQCN, PDE4C, LOC729966, MAST3, BUB3, HMX2, HMX3, SORCS1, MIR137, MIR2682, MIR137HG, KLHL14, ZNF503-AS2,
ZNF503, ZNF503-AS1, COMTD1, VDAC2, LRRC38, DUSP13B, DUSP29, SAMD8, KAT6B, ADK, DLG5-AS1, POLR3A, DLG5, HMGB3P1, ACSS2, TP53INP2, NCOA6, MYH7B, MIR499A, MIR499B, GSS, PROCR, EDEM2, EIF6, SACK1C,
MMP24, SPAG4, CPNE1, RBM12, NFS1, BEND3P3, LINC00663, ZNF506, PRAMEF17, TSPAN17, EIF4E1B, SNCB, MIR4281, GPRIN1, OBI1-AS1, MIR3188, JUND, HAPLN4, TM6SF2, ZNF101, MAU2, TYW3, MIR581, ZNF714, ZNF626,
ZNF85, ZNF430, ZNF826P, MIR1270, IL12RB1, GGT7, PRAMEF14, TRPC4AP, PRAMEF15, PRAMEF9, MAP1LC3A, MIR644A, DYNLRB1, FER1L4, ERGIC3, CCDC7, GDF5, UQCC1, PIGU, CEP250, TSPAN14, ZNF493, ZNF708, ZNF738, MXD3,
PRELID1, RAB24, PRAMEF19, LOC391003, NSD1, HK3, ZNF346, FGFR4, UIMC1, NCAN, NR2C2AP, RFXANK, ZNF93, ZNF253, SUGP1, CHST15, LSM4, MIR3189, LRRC25, GDF15, SSBP4, ISYNA1, ZNF486, GATAD2A, ZNF431,
LOC100132741, LINC00891, ZNF429, KCNN1, ARRDC2, GPR26, CPXM2, SLC5A5, RPL18A, SNORA68, ASIP, MAP1S, FCHO1, NWD1, TMEM38A, LIMS2, GPR17, MYO7B, SFT2D3, C20orf173, EIF5AL1, SAP130, POLR2D, AMMECR1L, WDR33,
DYDC2, DYDC1, MAT1A, SH2D4B, PRXL2A, ITCH, LOC649330, HNRNPCL1, UNC5A, PRAMEF20, ZNF100, LOC641367, NXNL1, TMEM221, MVB12A, BST2, HAUS8, PLVAP, GTPBP3, ANO8, PGLS, SLC27A1, UNC13A, NIBAN3, COLGALT1,
DDA1, MRPL34, ANKLE1, ABHD8, MYO9B, LINC00664, NR2F6, OCEL1, USE1, USHBP1, BABAM1, SMIM7, CHERP, CALR3, C19orf44, CCDC124, JAK3, INSL3, AHCY, B3GNT3, DRD1, SFXN1, HRH2, CPLX2, FAM32A,
CIB3, GPR85, SMIM30, F2RL3, SIN3B, CCDC178, TMEM254, PLAC9, TMEM254-AS1, ANXA11, HSH2D, OR2T29, ZNF14, ITPRIPL1, NCAPH, RAB8A, OR10H5, OR10H1, NBPF11, UCA1, TNNI3K, FPGT-TNNI3K, PGPEP1, KLF2, AP1M1,
SLC35E1, CRYZ, BICC1, NRG3, OR2T34, PPP1R3A, ARL10, KIAA1191, CLTB, HIGD2A, NOP16, LINC00857, CYP4F24P, FAF2, RNF44, LMAN2L, FER1L5, ARID5A, KANSL3, NEURL3, MIR4748, TMED1, MIR199A1, C19orf38, EPS15L1,
TIMM29, YIPF2, PRAMEF2, CARM1, LINC00661, OR10H4, SLC17A5, EEF1A1, CD109, KHDC3L, OOEP, DDX43, OR7E24, ZNF699, ZNF559, ZNF177, ZNF559-ZNF177, OR7D4, ZNF266, OR7D2, ZNF317, PCDHA8, PCDHA9, PCDHA2, PCDHA3,
PCDHA1, PCDHA6, PCDHA7, PCDHA4, PCDHA5, OR7G3, OR7G1, OR1M1, OR7G2, LOC441666, UBE2V1, PEDS1-UBE2V1, PEDS1, CYP4F11, KHDC1L, KHDC1, DPPA5, MBD3L1, SIMC1, MUC16, ZNF558, MIR3666, TPM4, NDUFB7, MIR639,
DNAJB1, TECR, CLEC17A, CDHR2, OR10H3, CYP4F2, DMBT1, MDFIC, ILF3-DT, ATG4D, MIR1238, TRERNA1, OR10H2, LINC00905, CYP4F3, CGAS, MTO1, SPATA2, RNF114, ZNF121, ZNF561, ZNF561-AS1, ZNF562, INSR, SAMD1,
PRKACA, LOC113230, FOXP2, GIPC1, PTGER1, LRRIQ3, OR7C1, ZNF333, PTGIS, RLN3, ZNF812P, SPC24, SMARCA4, LOC643201, SLC9A8, OR7A17, MIR638, QTRT1, ILF3, DNM2, SLC44A2, CYP4F8, MYO3A, RASAL3, CDKN2D,
KRI1, AP1M2, ARL15, ASF1B, LOC100507387, MIR645, ADGRL1, LOC100507373, ZNF560, FBXL12, ZNF846, UBL5, PIN1, PALM3, IL27RA, PKN1, ANKRD7, LSM8, TRIM36, CEBPB, OR7A5, OR7A10, ADGRE2, RIPOR3, LDLR,
PTPRT, CYP4F22, PGLYRP2, WIZ, MIR1470, AKAP8L, AKAP8, SNAI1, PARD6B, EPHX3, BRD4, B4GALT5, FAM153B, ZNF426, ZNF490, ADGRE5, CTTNBP2, TES, RFX1, DCAF15, KEAP1, CFTR, TFEC, CAV2, CAV1,
PTPN1, SHFL, RDH8, COL5A3, C3P1, OLFM2, LINC01270, ST7-OT3, ST7-AS2, WNT2, ASZ1, S1PR5, TMEM205, CCDC159, PLPPR2, RAB3D, SWSAP1, ANKRD26P1, PODNL1, PTK2, XRCC6P5, TSPAN16, TLDC2, SAMHD1, ZNF791,
MIR4322, EIF3G, DNMT1, S1PR2, SNORD105, SNORD105B, P2RY11, MRPL4, ICAM1, PPAN-P2RY11, PPAN, ANGPTL6, ICAM5, ICAM4, CPAMD8, NOTCH3, ST7-AS1, ST7-OT4, CAPZA2, ANGPTL8, KANK2, IL1RAPL1, ZNF653, ACP5, ZNF627,
ELOF1, PRKCSH, ODAD3, CNN1, ECSIT, ELAVL3, RGL3, EPOR, CC2D1A, OR7C2, SLC1A6, TEKTL1, CDC37, MIR1181, SNORD41, ZGLP1, FDX2, FBXW9, RAVER1, DHPS, MAN2B1, WDR83, WDR83OS, DNASE2, TNPO2,
GET3, TRIR, DOCK6, ZNF433, ZNF763, ZNF878, ZNF844, ZNF700, ZNF439, ZNF69, MIR181D, MIR181C, MIR24-2, MIR27A, BRME1, NANOS3, MIR23AHG, MIR23A, ZNF625, ZNF136, C19orf53, ADGRE3, ST7, MRI1, YJU2B,
IER2, STX10, NACC1, LYL1, TRMT1, CASP14, MED26, TYK2, ZNF728, ICAM3, ZNF564, HOOK2, BEST2, KLF1, SYCE2, GCDH, FARSA, GADD45GIP1, RAD23A, CALR, RTBDN, MAST1, ZSWIM4, DDX39A, CDH2,
ZNF788P, ZNF20, ZNF625-ZNF20, ZNF44, ZNF441, ZNF491, ZNF440, MET, ZNF833P, ZNF823, B4GALT7, ZBTB18, RBL1, DESI2, DAND5, DSN1, HACL2, SYDE1, JUNB, RNASEH2A, PRDX2, OR1I1, CNTLN, ZNF442, ZNF563,
ZNF709, ADSS2, HLA-DRB5, RAB5IF, SLA2, TGIF2-RAB5IF, TGIF2, MYL9, LINC01347, NDRG3, ZNF799, MTCL2, PFN3, F12, GRK6, SLC34A1, PRR7-AS1, PRR7, ZNF829, RGS14, HLA-DRB1, LMAN2, MAP1LC3C, FH, PDE4A,
CACNA1A, HLA-DRB6, FAM193B, TMED9, PDLIM7, DDX41, DOK3, DBN1, EXO1, ZNF443, SPMIP3, NFIX, CATSPERE, IGSF1, ZNF98, MIR4677, GOLGA2P9, ZNF99, ZNF729, ZNF345, MIR346, PLD5, ZNF724, CHML, OPN3,
RLN2, RGR, GHITM, GPR15LG, LRIT2, LRIT1, ZNF568, WDR64, LOC339529, DRC8, OPN4, GLUD1, SNCG, ADIRF, MMRN2, HNRNPU, COX20, ZNF91, KMO, KIF26B, ZNF492, PPP1R16A, ZNF34, ZNF251, ZNF726,
LRRC24, LRRC14, C8orf82, ARHGAP39, RECQL4, SLC33A2, GPT, ZNF790-AS1, ZNF790, GRID1-AS1, CYP4F12, LOC728752, LINC00858, CDHR1, OR2T5, ZNF43, ZNF676, ZNF420, ZNF669, LINC02897, ZNF670, SLC39A4, VPS28, SCARNA16, SNHG20,
ZNF567, AAR2, LOC100507351, CPSF1, MIR939, MIR1234, ADCK5, MIR4316, TONSL, ZNF208, C8orf33, ZNF517, RPL8, COMMD5, ZNF7, ZNF675, ZNF681, WAPL, AGAP11, BMPR1A, FAM25A, LDB3, ZNF250, ZNF260, ZNF573,
FBXO27, ZNF850, FOXH1, MGAT5B, OR2L5, OR2L1P, OR2AK2, FLJ45079, TSLIG3C, RASGRP4, UBALD2, ZNF566, SDCCAG8, KIFC2, SPHK1, NLRP3, ZNF496, OR2B11, VN1R5, ZNF16, FHIT, OR2C3, GCSAML-AS1, LOC644554, OR2W5,
OR2G3, GCSAML, OR2G2, ZFP30, WDR87, FBF1, LOC100631378, ZNF571, TMED10P1, ZNF252P-AS1, LGALS4, EPB41L1, NORAD, MIR3916, LGALS17A, RPSA2, EIF3K, RGS7, SCAND1, MAP4K1, ZNF252P, SLCO4C1, SLCO6A1, ZNF781, ZNF607,
LINC01341, LOC255654, ZACN, EXOC7, TRIM58, OR11L1, OR2W3, OR1C1, OR14A16, LOC100129935, LGALS13, SUPT5H, TIMM50, DLL3, EID2B, EID2, SELENOV, OR2L2, OR2L3, MIR636, METTL23, SRSF2, OR6F1, OR13G1, OR2M5,
OR2T33, OR2M2, OR2M4, OR2M7, OR2M3, OR14C36, OR2T12, OR2M1P, OR2T4, ZNF382, ZNF461, LOC644189, QRICH2, ZFP82, ZNF695, SPRED3, GGN, GIN1, PPIP5K2, HAVCR1P1, PSMD8, RNF157-AS1, LGALS16, PRPSAP1, ZNF585A,
ZNF254, ZNF585B, ZNF383, LOC284412, CDK3, ZNF570, ZNF540, ZNF571-AS1, ZNF793, HYAL6P, WASL, HYAL4, NDUFA5, IQUB, AANAT, LMOD2, ASB15, CAPN12, ECH1, LGALS7B, LGALS7, PAK4, ZNF124, NUDT12, OR2G6,
ZNF670-ZNF695, CNBD2, RYR1, PLEKHG2, RPS16, ZNF529, SOCS3, SCCPDH, ACP7, FOXJ1, TFB2M, DLGAP4, GALR2, ZFTRAF1, OR2T8, OR2L8, OR2T11, CCSER2, JMJD6, OR2T6, OR2T3, RNF157, SEC14L1, OR2T1, CATSPERG,
KCNK6, YIF1B, C19orf33, PPP1R14A, SPINT2, DPF1, TEN1-CDK3, TEN1, ACOX1, ZNF875, PAM, ST6GALNAC1, SNORD1A, SNORD1B, ST6GALNAC2, SYCN, NCCRP1, PRCD, CYGB, SNORD1C, SNHG16, UBE2O, ACTN4, IFNL2, MFSD11,
TAS2R16, PA2G4, ZC3H10, RPL41, OR11H12, MACIR, AHCTF1, CNST, RNF148, RNF133, MXRA7, RHBDF2, XPNPEP1, TMC6, TMC8, EVPL, SYNGR2, IL40, TK1, AFMID, BIRC5, TMEM235, TNRC6C, ADD3-AS1, MIR4682,
ADD3, ZNF569, ZNF527, PRLHR, LRFN3, NANOS1, HCST, TYROBP, SIPA1L3, AKT3, SPATA31C1, ZNF565, GMFG, LRFN1, ZNF146, GRID1, PRDX3, SFXN4, SNORA19, SLC13A1, SRP68, MIR4681, RAB9BP1, EIF3A, ZNF257,
MIR4530, ZFP36, DYNC1LI1, PGS1, OR2L13, FEZF1, FEZF1-AS1, MED29, PAF1, SAMD4B, SLC14A1, IFNL1, ARHGAP33, FAM204A, PROSER3, LIN37, HSPB6, U2AF1L4, PSENEN, IGFLR1, NFKBID, NPHS1, APLP1, KIRREL2, MCMBP,
CLIP3, ALKBH6, SYNE4, SDHAF1, SEC23IP, CASC2, CNPY2, ADRA2A, COX7A1, CACUL1, DNTT, RAB11FIP2, DENND10, RPL13AP6, SMNDC1, OPALIN, PDCD4-AS1, MIR4680, SHOC2, BBIP1, GPAM, PDCD4, IFNL3, TM9SF3, SMC3,
TLL2, RBM20, MXI1, SIGLEC15, INA, RPEL1, PCGF6, TIAL1, NT5C2, DNAH17, AASS, RGS10, TNKS2, PPP1R3C, FGFBP3, PTPRZ1, BTAF1, CYP2C8, CYP2C9, CYP2C18, EPG5, BLNK, MIR3157, CPEB3, PHF20,
PRODH2, DUSP5, CYP26A1, CYP26C1, MARK2P9, OR2T10, NUDT9P1, HHEX, KMT2B, ENTPD1, MAFB, SLC39A5, CC2D2B, THAP8, POLR2I, IL23A, PAN2, TBCB, APOF, STAT2, CAPNS1, SLC14A2, GRK5, BAG3, ESYT1,
MYL6, MYL6B, MIP, CADPS2, SPRYD4, TIMELESS, ATP5F1B, BAZ2A, SNORD59B, SNORD59A, CEP55, RBMS2, ANKRD52, KRTDAP, MARCHF5, DMKN, TMEM147, LOC100506469, GAPDHS, SBSN, PIK3AP1, RBP4, PDE6C, CYP2C19, PCGF5,
ZNF518A, EXOC6, SMARCC2, UPK1A, UPK1A-AS1, ETV2, ZBTB32, COX6B1, KIF11, MROH8, TSPAN12, LGI1, ACSM6, WDR62, COQ10A, CS, PDLIM1, ING3, WNT16, INPP5F, MIR548Q, PTAFR, PTGES3, DDX1, NUTM2A,
CCDC172, GFRA1, GLS2, LOC339568

Low copy number (482):
SCAMP2 MARCHF10 PRRX2 CSK ENG AK1 MIR4672 CDCA7L LMAN1L LRSAM1 CECR7 ULK3 MRTFA MIR4513 ANGPTL2 GARNL3 RALGPS1 TFPI NIBAN2 CPLX3 CYP1A2 ZNF17 ZNF749 VN1R1 ZIK1
ZNF416 ZNF530 ZNF134 ZNF772 ZNF550 ZNF549 WASF1 PROM1 ZNF835 ZIM2 PEG3 PEG3-AS1 MIMT1 PRMT9 ZNF211 ZNF543 TRAPPC2B ZNF548 ZNF547 ZNF304 DUXA ZIM3 ZNF264 ZNF805 AURKC
ZSCAN4 ZNF773 ZNF671 ZNF460 SETD1B LINC01089 PSMD9 HPD RHOF TMEM120B TMEM184C USP29 MIR4799 MIR648 FLJ41941 HSFY1P1 ATP6V1E1 CECR2 TENM3 EDNRA ZNF154 ZNF551 FSIP2 MIR3921 CFAP251
GAB4 KTN1 KTN1-AS1 MIR3198-1 MICAL3 HDHD5-AS1 TMEM121B CECR3 HSPH1 VPS53 SCG3 DMXL2 MIRLET7A2 MIR100 MEDAG USPL1 HMGB1 BID HDHD5 IL17RA ADA2 SLC46A3 POMP FGF13 ZNF419
BCL2L13 LOC285762 MIR4493 BSX LOC341056 HSPA8 CRTAM CLMP BLID MIR125B1 TEX26-AS1 LINC00398 MTUS2-AS1 MIDEAS MIR548AJ2 TBCEL LINC00297 JHY OR8D4 OR6X1 OR4D5 OR6T1 TMEM225 OR10S1 OR6M1
VWA5A OR8G2P ARPP21 MIR100HG LINC00544 UBL3 LINC00426 OR10G9 OR10G4 DIMT1 SC5D DCDC2 STAMBPL1 ARHGEF38-IT1 OR8D2 OR8B3 OR8B8 OR8B2 OR8G5 OR8G1 OR8B4 OR8D1 FYRD1 PANX3 SIAE
OR8B12 OR8A1 HEPN1 HEPACAM SPA17 VSIG2 NRGN ESAM TECTA CMSS1 FILIP1L MBD5 ZNF202 OR10G7 OR10G8 MAN1A1 ACTBL2 KIF2A LRRC70 ATP2C2 CCDC15 LOC285847 FKBP5 ROBO4 ANO6
PAN3 KATNAL1 MSANTD2 TMEM218 IL31RA ANKRD55 DDX4 IL6ST SMIM15 MAPK12 HDAC10 N4BP2L1 ZAR1L ARSB STARD13-AS FEZ1 N4BP2L2-IT2 MICOS10P1 WDR47 GPBP1 PUS3 HYLS1 PATE4 STT3A PATE1
CHEK1 ACRV1 PATE2 PATE3 CCNA1 SERTM1 RFXAP EXOSC8 ALG5 MAB21L1 MIR3167 KIRREL3-AS3 ROBO3 RFC3 PLK2 GAPT MIER3 SETD9 MAPK11 LINC00423 RPUSD4 SRPRA SIRAL1 FOXRED1 GSEC
DDX25 N4BP2L2 TMEM108 GRAMD1B EI24 MIR5687 PLPP1 CCDC169 PID1 XKR3 TAFA1 MAP3K1 ZSWIM6 KL ADAMTS15 KIRREL3-AS2 ST3GAL4 TIRAP ZBTB44 ST14 NFRKB APLP2 TMEM45B PRDM10-DT DCPS
PRDM10 SENCR KCNJ1 POSTN IPO11 SOHLH2 SPART-AS1 CSNK1A1L SPART SUPT20H CDON LINC00547 FLI1 RNU6-78P DCPH1 RMND1 ZBTB2 BIN1 ARHGEF12 SLC38A9 ANKRD62P1-PARP4P3 UFM1 NHLRC3 MIR4305 AKAP12
LINC00332 LINC00548 LINC00366 UBASH3B PART1 ERCC8 KCNJ5-AS1 ARHGAP10 KBTBD7 DEPDC1B MIR320D1 KBTBD6 PROSER1 STOML3 B3GLCT CCDC169-SOHLH2 LINC03122 ASTN2 RNU6-76P ELOVL7 MIR621 MRPS31 FLT1 OR7E37P ARHGAP32
SNX19 NAA16 KCNJ5 MTRF1 SUGT1P3 WBP4 PDS5B ARHGEF38 SLC37A2 SMAD9 SMIM2-IT1 KCTD4 NUFIP1 BARX2 CCT8L2 MIR5006 ADAMTS8 COG6 TSC22D1-AS1 LINC00330 NDUFAF2 TEX26 SPATA19 GTF2F2 ELF1
VWA8-AS1 AKAP11 RXFP2 FAM216B NRAD1 TPT1 SNORA31 SLC25A30 COG3 SUGT1 HNRNPA1L2 BRCA2 TPT1-AS1 THYN1 ACAD8 VPS26B JAM3 SLC25A15 GPALPP1 SERP2 TSC22D1 B3GAT1-DT ALG11 UTP14C MRPS31P5
NEK3 NEK5 CCDC70 CCDC170 DHRS12 FOXO1 MIR4703 DLEU7-AS1 RNASEH2B-AS1 TNFSF11 LACC1 THSD1 B3GAT1 MIR759 CNMD PCDH8 LINC00571 DNAJC15 VPS36 CKAP2 NCAPD3 GLB1L3 SORL1 LINC00457 SIAH3
WDFY2 RGCC RNASEH2B IGSF9B MIR4697 CBY2 CCDC122 CTAGE10P PTCHD1-AS MIR3613 KCNRG TRIM13 MIR16-1 SPRYD7 SUCLA2 SMC5-DT NUDT15 MED4 MED4-AS1 MLNR FAM124A SERPINE3 MIR5693 ATP7B LINC00563
TP53AIP1 ZC3H13 RUBCNL CPB2 CPB2-AS1 GLB1L2 TPTEP1 VWA8 DCLK1 ERICH6B ARL11 EBPL DLEU7 MIR15A SMC5 KLF9 PHF11 TRPC4 ITM2B CDADC1 SETDB2 TPTE2P5 INTS6 SLC7A1 KPNA3
ST13P4 DLEU2 DLEU1 CERS6 LOC100128239 TMEM272 LCP1 EEF1DP3 LINC00598 FRY RNU6-66P LHFPL6 ESD CYSLTR2 FNDC3A RCBTB1 PCDH17 FAM117A SLC35B1 TAC4 FLJ45513 KAT7 RB1-DT SLC25A18 KCNQ5
LINC00462 NBEA OLFM4 ST6GALNAC3 HTR2A DIAPH3-AS2 GRIK4 FREM2 MIR3169 LRCH1 PCDH20 CAB39L PKNOX2 KIRREL3 MTUS2 RAB3C DIAPH3-AS1 GUCY1B2 RNU6-64P MIR1297 PHB1 DIS3 NXPH3 ETS1 PCDH9-AS3
BORA ST6GAL1 ATXN8OS MZT1 NGFR OR7E156P SPOP
